Prrg4
Mus musculus, miEAA, miRTarBase mature

microRNAs (7):
- mmu-miR-1192
- mmu-miR-3065-5p
- mmu-miR-329-3p
- mmu-miR-342-3p
- mmu-miR-362-3p
- mmu-miR-377-3p
- mmu-miR-495-3p
